# amino acid transmembrane transporter activity

Organism: Xenopus tropicalis
Source: Gene Ontology annotations
Aspect: molecular function
Evidence codes: IBA biological aspect of ancestor; ISS sequence or structural similarity

Enables the transfer of amino acids from one side of a membrane to the other. Amino acids are organic molecules that contain an amino group and a carboxyl group.

Genes annotated directly (3):
- slc38a2 (solute carrier family 38 member 2): enables, ISS
- slc7a14 (solute carrier family 7 member 14): enables, IBA
- slc7a3 (solute carrier family 7 member 3): enables, IBA

Further genes annotated to more specific terms (102):
- slc6a6 (solute carrier family 6 member 6)
- slc17a7 (solute carrier family 17 (vesicular glutamate transporter), member 7)
- slc15a4 (solute carrier family 15 member 4)
- XB5947741 (novel protein similar to pqlc2)
- slc7a9 (solute carrier family 7 (amino acid transporter light chain, bo,+ system), member 9)
- XB5903316 (provisional ortholog of solute carrier family 66 member 1)
- slc6a15 (solute carrier family 6 (neutral amino acid transporter), member 15)
- slc38a7 (solute carrier family 38 member 7)
- slc38a6 (solute carrier family 38 member 6)
- grin2b (glutamate receptor, ionotropic, N-methyl D-aspartate 2B)
- slc1a3 (solute carrier family 1 member 3)
- slc6a7 (solute carrier family 6 member 7)
- slc43a1 (solute carrier family 43 member 1)
- LOC100492274
- slc38a11 (solute carrier family 38 member 11)
- slc38a1 (solute carrier family 38 member 1)
- grin3b (glutamate receptor, ionotropic, N-methyl-D-aspartate 3B)
- slc7a6 (solute carrier family 7 (amino acid transporter light chain, y+L system), member 6)
- slc25a22l (solute carrier family 25 (mitochondrial carrier: glutamate), member 22 like)
- slc25a22 (solute carrier family 25 (mitochondrial carrier: glutamate), member 22)
- slc25a13 (solute carrier family 25 member 13)
- slc6a8 (solute carrier family 6 member 8)
- slc6a11 (solute carrier family 6 member 11)
- XB985134 (provisional ortholog of solute carrier family 7 member 6)
- slc38a10 (solute carrier family 38 member 10)
- mfsd12 (major facilitator superfamily domain containing 12)
- grin2c (glutamate receptor, ionotropic, N-methyl D-aspartate 2C)
- slc16a10 (solute carrier family 16 member 10)
- slc38a8 (solute carrier family 38 member 8)
- slc25a12 (solute carrier family 25 member 12)
- LOC100496635 (excitatory amino acid transporter 2)
- MGC108450 (MGC108450 protein)
- slc1a7 (solute carrier family 1 (glutamate transporter), member 7)
- grik5l (glutamate ionotropic receptor kainate type subunit 5 like)
- slc6a9 (solute carrier family 6 member 9)
- grid1 (glutamate receptor, ionotropic, delta 1)
- slc25a18 (solute carrier family 25 member 18)
- slc38a3 (solute carrier family 38 member 3)
- LOC100485192 (cystine/glutamate transporter)
- LOC101735172
- slc17a8 (solute carrier family 17 (vesicular glutamate transporter), member 8)
- slc32a1 (solute carrier family 32 member 1)
- grid2 (glutamate receptor, ionotropic, delta 2)
- MGC69309 (MGC69309 protein)
- slc66a1 (solute carrier family 66 member 1)
- grin1 (glutamate ionotropic receptor NMDA type subunit 1)
- slc38a4 (solute carrier family 38 member 4)
- slc38a9 (solute carrier family 38 member 9)
- slc25a15.2 (solute carrier family 25 member 15, gene 2)
- XB5944457
- slc6a7l (solute carrier family 6 member 7 like)
- slc6a14 (solute carrier family 6 member 14, gene 1)
- slc36a4 (solute carrier family 36 (proton/amino acid symporter), member 4)
- slc1a5 (solute carrier family 1 member 5)
- gria2 (glutamate receptor, ionotropic, AMPA 2)
- slc6a5 (solute carrier family 6 member 5)
- slc25a38 (solute carrier family 25 member 38)
- LOC100495907 (mitochondrial ornithine transporter 1)
- slc6a12 (solute carrier family 6 (neurotransmitter transporter), member 12)
- grik3 (glutamate receptor, ionotropic, kainate 3)
- grik5 (glutamate receptor, ionotropic, kainate 5)
- slc1a6 (solute carrier family 1 (high affinity aspartate/glutamate transporter), member 6)
- slc6a8l (solute carrier family 6 (neurotransmitter transporter), member 8 like)
- slc17a6 (solute carrier family 17 member 6)
- slc25a26 (solute carrier family 25 (S-adenosylmethionine carrier), member 26)
- slc16a2 (solute carrier family 16, member 2 (thyroid hormone transporter))
- slc7a13 (solute carrier family 7 (anionic amino acid transporter), member 13)
- LOC100496215 (excitatory amino acid transporter 5)
- slc1a1 (solute carrier family 1 (neuronal/epithelial high affinity glutamate transporter, system Xag), member 1)
- dedd2 (death effector domain containing 2)
- slc7a7 (solute carrier family 7 (amino acid transporter light chain, y+L system), member 7)
- grin2d (glutamate receptor, ionotropic, N-methyl D-aspartate 2D)
- gria4 (glutamate receptor, ionotropic, AMPA 4)
- slc7a8 (solute carrier family 7 member 8)
- slc6a14.2 (solute carrier family 6 member 14, gene 2)
- grik2 (glutamate receptor, ionotropic, kainate 2)
- slc6a19 (solute carrier family 6 (neutral amino acid transporter), member 19)
- LOC100495877 (solute carrier family 7 member 13)
- slc7a11 (solute carrier family 7 member 11)
- grik4 (glutamate receptor, ionotropic, kainate 4)
- ctns (cystinosin, lysosomal cystine transporter)
- tmem44 (transmembrane protein 44)
- slc6a20 (solute carrier family 6 (proline IMINO transporter), member 20)
- slc36a1 (solute carrier family 36 (proton/amino acid symporter), member 1)
- slc43a2 (solute carrier family 43 (amino acid system L transporter), member 2)
- grin3a (glutamate receptor, ionotropic, N-methyl-D-aspartate 3A)
- slc1a2 (solute carrier family 1 member 2)
- slc7a15 (solute carrier family 7 (cationic amino acid transporter, y+ system), member 15)
- grik1 (glutamate receptor, ionotropic, kainate 1)
- slc7a2 (solute carrier family 7 member 2 gene 1)
- grin2a (glutamate receptor, ionotropic, N-methyl D-aspartate 2A)
- gria1 (glutamate receptor, ionotropic, AMPA 1)
- slc6a1 (solute carrier family 6 (neurotransmitter transporter), member 1)
- slc25a29 (solute carrier family 25 (mitochondrial carnitine/acylcarnitine carrier), member 29)
- slc38a5 (solute carrier family 38 member 5)
- slc7a5 (solute carrier family 7 member 5)
- slc66a1l (solute carrier family 66 member 1 like)
- slc7a10 (solute carrier family 7 (neutral amino acid transporter light chain, asc system), member 10)
- slc7a2.2 (solute carrier family 7 (cationic amino acid transporter, y+ system), member 2, gene 2)
- slc1a4 (solute carrier family 1 (glutamate/neutral amino acid transporter), member 4)
- slc7a1 (solute carrier family 7 (cationic amino acid transporter, y+ system), member 1)
- gria3 (glutamate receptor, ionotropic, AMPA 3)

Identifier: GO:0015171
Synonyms: amino acid permease activity
Parent terms: is a transmembrane transporter activity
Child terms with annotated genes: glutamate-gated receptor activity (20); amino acid:monoatomic cation symporter activity (24); acidic amino acid transmembrane transporter activity (19); basic amino acid transmembrane transporter activity (15); neutral L-amino acid transmembrane transporter activity (32); L-amino acid transmembrane transporter activity (65); gamma-aminobutyric acid transmembrane transporter activity (8); methionine transmembrane transporter activity (1); amino acid:monoatomic cation antiporter activity (1); S-adenosyl-L-methionine:S-adenosyl-L-homocysteine antiporter activity (1)
